# autosomal recessive nonsyndromic deafness 94

Organism: Homo sapiens
Source: Alliance of Genome Resources disease annotations
Evidence codes: IAGP association of genotype and phenotype

An autosomal recessive nonsyndromic deafness characterized by prelingual profound sensorineural hearing loss that has material basis in homozygous or compound heterozygous mutation in the NARS2 gene on chromosome 11q14.1.

Associated genes (1):
- NARS2 (asparaginyl-tRNA synthetase 2, mitochondrial): implicated, IAGP

Identifier: DOID:0111641
Synonyms: autosomal recessive deafness 94; DFNB94; HEARING LOSS, AUTOSOMAL RECESSIVE 94
Parent terms: is a autosomal recessive nonsyndromic deafness
